GO term: phosphatidylinositol 3-kinase complex, class III, type I
Species: Saccharomyces cerevisiae S288C
Database: Gene Ontology annotations
Description: A class III phosphatidylinositol 3-kinase complex that is involved in autophagy. In budding yeast, this complex consists of Vps30p, Vps34p, Apg14p and Vps15p.
Identifier: GO:0034271
Synonyms: autophagy-specific phosphatidylinositol 3-kinase (PtdIns3K) complex
Parent terms: is a phosphatidylinositol 3-kinase complex, class III
Aspect: cellular component
Evidence codes: IBA biological aspect of ancestor; IDA direct assay; IPI physical interaction

Genes annotated directly (5):
- VPS30 (beclin 1): part of, IDA PMID:11157979; IPI PMID:24165940; IBA
- VPS34 (phosphatidylinositol 3-kinase VPS34): part of, IDA PMID:11157979; IPI PMID:24165940; IBA
- VPS15 (ubiquitin-binding serine/threonine protein kinase VPS15): part of, IDA PMID:11157979; IPI PMID:24165940; IBA
- ATG38 (Atg38p): part of, IDA PMID:24165940; IPI PMID:24165940
- ATG14 (Atg14p): part of, IDA PMID:11157979; IPI PMID:24165940
